# endosome to plasma membrane transport vesicle

Organism: Bos taurus
Source: Gene Ontology annotations
Aspect: cellular component
Evidence codes: IEA electronic annotation

A transport vesicle that mediates transport from the endosome to the plasma membrane, and fuses with the plasma membrane to deliver lipids and membrane proteins to the plasma membrane and to release various cargo molecules, such as proteins or hormones, by exocytosis.

Genes annotated directly (2):
- PICALM (phosphatidylinositol binding clathrin assembly protein): located in, IEA
- RAB6A (RAB6A, member RAS oncogene family): located in, IEA

Identifier: GO:0070381
Synonyms: endosome to plasma membrane constitutive secretory pathway transport vesicle; endosome-plasma membrane transport vesicle
Parent terms: is a exocytic vesicle
